Organism: Mus musculus
Source: MSigDB 2026.2.Mm, Mammalian Phenotype Ontology

Members (11):
5430431A17Rik, Abl1, Ackr3, Braf, Cdkn1b, Cxadr, Dusp6, Hopx, Igf2r, Kras, Tsc2

Gene set: MP_HEART_HYPERPLASIA
increase in the number of normal cells in normal arrangement in the heart, typically resulting in increased size
Exact source: MP:0000275
